Tmem135 family (TMEM135)
Drosophila melanogaster, FlyBase gene groups

Identifier: FBgg0001915
Parent terms: subgroup of Tim17-related family (TIM17RF)

Members (3):
- CG31259 (uncharacterized protein)
- CG11737 (uncharacterized protein)
- CG31454 (uncharacterized protein)
